# Terf2ip

Organism: Mus musculus
Source: miEAA, miRTarBase mature

microRNAs (13):
mmu-miR-686, mmu-miR-466l-5p, mmu-miR-7b-5p, mmu-miR-466d-5p, mmu-miR-881-3p, mmu-miR-3073a-5p, mmu-miR-1933-5p, mmu-miR-470-5p, mmu-miR-499-5p, mmu-miR-466i-5p, mmu-miR-466k, mmu-miR-679-5p, mmu-miR-3059-5p
